rRNA catabolic process (GO:0016075)
Caenorhabditis elegans, WormEnrichr library GO Biological Process GeneRIF Predicted zscore

Set type: genes predicted for the term from their co-expression with genes already linked to it

Genes (200):
aap-1, abi-1, acs-4, ain-1, alg-5, algn-12, algn-8, ama-1, ani-1, apc-17, atf-7, atz-1, B0238.9, bop-1, brc-1, brf-1, C06E1.9, C09D4.4, C16C8.12, C26E6.12, C27D8.4, C32D5.10, C33A11.2, C47B2.2, C50B6.3,
C50F2.2, capg-1, car-1, cash-1, cbpl-1, cdk-12, cdl-1, ced-10, ced-4, ced-5, ced-9, cey-4, chk-1, clk-2, cnt-2, cul-2, cyk-1, cyk-4, D1007.10, D1044.6, D2096.12, daz-1, ddl-2, ddx-15, dnc-1,
dnc-4, dog-1, dph-2, dpy-26, dpy-27, egl-27, ekl-4, emb-30, epc-1, epn-1, F01G4.4, F25H2.12, F30A10.9, F38A5.2, F41H10.3, F53C11.5, F58G1.2, F59A3.2, garr-1, gla-3, gldr-2, glp-1, hcp-4, him-1, his-24,
hrpa-1, hrpl-1, hrpu-1, icp-1, imb-3, ing-3, ints-2, inx-2, jmjd-2, K04B12.2, K10C3.4, klp-19, knl-2, lat-1, lem-4, let-526, lin-45, lin-54, lsy-12, lsy-22, M01E11.1, M01F1.8, M04F3.5, mask-1, mcd-1,
mdt-10, meg-2, mes-4, mtcu-2, nap-1, nefr-1, nfx-1, nmt-1, nol-58, nono-1, nos-3, npp-3, npp-7, nra-3, nrd-1, nrde-1, ntl-9, nucl-1, num-1, nurf-1, oxi-1, paxt-1, pbrm-1, pfs-2, picd-1,
pig-1, pigt-1, pis-1, pno-1, pola-1, pot-1, pqn-59, pygo-1, R02F2.7, rbm-12, rbm-26, rha-1, riok-2, rmh-1, rsa-2, sam-4, samp-1, scc-1, scc-3, sel-11, sel-5, set-14, set-9, sgo-1, smc-4,
smc-5, smc-6, snpc-1.4, snpc-4, snr-1, snrp-200, spd-1, spdl-1, spk-1, spr-5, ssb-1, sur-2, swsn-1, sys-1, T11G6.5, taf-2, tam-1, tbc-20, tebp-1, tpxl-1, trmt-6, ttc-17, unc-84, usp-48, vbh-1,
vep-1, wdr-5.3, wee-1.3, wnk-1, xnd-1, xpf-1, xpo-1, Y17G7B.18, Y32B12B.2, Y34D9A.7, Y39G8B.2, Y46E12BL.2, Y48G1C.12, Y49F6C.2, Y4C6B.1, Y53F4B.9, Y61A9LA.10, Y69A2AR.28, Y71F9AL.8, Y73B3A.1, Y79H2A.3, zer-1, znf-236, ztf-13, ztf-8
